Gene set: regulation of sequestering of calcium ion
Species: Homo sapiens
Database: Harmonizome dataset GO Biological Process Annotations 2025
Description: Any process that modulates the frequency, rate or extent of the binding or confining calcium ions such that they are separated from other components of a biological system. (Gene Ontology, GO_0051282)
Link: http://amigo.geneontology.org/amigo/term/GO:0051282
Set type: biological process
Association: gene-biological process associations from curated gene annotations
Measurement: association by literature curation

Genes (12):
- KCNK16 (potassium two pore domain channel subfamily K member 16)
- TRDN (triadin)
- UBASH3B (ubiquitin associated and SH3 domain containing B)
- TMEM38A (transmembrane protein 38A)
- DIAPH1 (diaphanous related formin 1)
- PTK2B (protein tyrosine kinase 2 beta)
- RYR2 (ryanodine receptor 2)
- MTLN (mitoregulin)
- TMEM38B (transmembrane protein 38B)
- ANK2 (ankyrin 2)
- ANXA6 (annexin A6)
- FKBP1B (FKBP prolyl isomerase 1B)
